# glycerol kinase activity

Organism: Pseudomonas aeruginosa PAO1
Source: Gene Ontology annotations
Aspect: molecular function
Evidence codes: IBA biological aspect of ancestor; IEA electronic annotation; ISS sequence or structural similarity

Catalysis of the reaction: ATP + glycerol = sn-glycerol 3-phosphate + ADP + 2 H+.

Genes annotated directly (3):
- glpK (glycerol kinase): enables, IEA; ISS; IBA
- PA3579 (glycerol kinase): enables, IEA; ISS; IBA
- PA1487 (carbohydrate kinase): enables, IBA

Identifier: GO:0004370
Parent terms: is a kinase activity; is a phosphotransferase activity, alcohol group as acceptor
